Organism: Homo sapiens
Source: miEAA, GO Annotations indirect mature

microRNAs (183):
hsa-miR-3919, hsa-miR-30e-3p, hsa-let-7c-5p, hsa-miR-4728-5p, hsa-miR-6744-3p, hsa-miR-3646, hsa-miR-370-3p, hsa-miR-7106-5p, hsa-miR-3163, hsa-miR-4789-5p, hsa-miR-6778-3p, hsa-miR-6851-5p, hsa-miR-153-5p, hsa-miR-4451, hsa-miR-6773-5p, hsa-miR-448, hsa-miR-4643, hsa-miR-1306-5p, hsa-miR-6838-3p, hsa-miR-6894-3p, hsa-miR-324-5p, hsa-miR-4254, hsa-miR-3942-3p, hsa-miR-30d-3p, hsa-miR-6890-3p,
hsa-miR-146a-5p, hsa-miR-548c-3p, hsa-miR-466, hsa-miR-8062, hsa-miR-212-5p, hsa-miR-4433b-5p, hsa-miR-4282, hsa-miR-4664-5p, hsa-miR-92a-2-5p, hsa-miR-2467-3p, hsa-miR-215-5p, hsa-miR-939-3p, hsa-miR-4701-5p, hsa-miR-7110-5p, hsa-miR-4668-3p, hsa-miR-7-2-3p, hsa-miR-3120-5p, hsa-miR-6752-5p, hsa-miR-34b-3p, hsa-miR-3175, hsa-miR-4474-5p, hsa-miR-619-5p, hsa-miR-1283, hsa-miR-1281, hsa-miR-342-5p,
hsa-miR-6134, hsa-miR-657, hsa-miR-6878-3p, hsa-miR-329-3p, hsa-miR-361-5p, hsa-miR-5587-3p, hsa-miR-423-5p, hsa-miR-509-3-5p, hsa-miR-1976, hsa-miR-8485, hsa-miR-6842-5p, hsa-miR-1250-3p, hsa-miR-4286, hsa-miR-766-5p, hsa-miR-4757-5p, hsa-miR-3123, hsa-miR-6893-3p, hsa-miR-4707-5p, hsa-miR-6742-3p, hsa-miR-6785-5p, hsa-miR-939-5p, hsa-miR-668-5p, hsa-miR-382-5p, hsa-miR-6506-5p, hsa-miR-8053,
hsa-miR-190a-3p, hsa-miR-6758-5p, hsa-miR-514b-3p, hsa-miR-3690, hsa-miR-3927-3p, hsa-miR-410-3p, hsa-miR-3678-3p, hsa-miR-7158-3p, hsa-miR-1205, hsa-miR-5089-5p, hsa-miR-586, hsa-miR-150-5p, hsa-miR-1343-5p, hsa-miR-331-3p, hsa-miR-186-3p, hsa-miR-155-5p, hsa-miR-1252-3p, hsa-miR-491-5p, hsa-miR-556-3p, hsa-miR-6763-5p, hsa-miR-4312, hsa-miR-6832-5p, hsa-miR-296-5p, hsa-miR-202-5p, hsa-miR-24-3p,
hsa-miR-105-5p, hsa-miR-3116, hsa-miR-328-3p, hsa-miR-1277-5p, hsa-miR-425-5p, hsa-miR-514a-3p, hsa-miR-4462, hsa-miR-4722-3p, hsa-miR-6825-5p, hsa-miR-149-3p, hsa-miR-8077, hsa-miR-4789-3p, hsa-miR-362-3p, hsa-miR-6727-3p, hsa-miR-16-5p, hsa-miR-6747-3p, hsa-miR-4289, hsa-miR-25-3p, hsa-miR-192-5p, hsa-miR-5011-5p, hsa-miR-93-3p, hsa-miR-6507-3p, hsa-miR-15b-3p, hsa-miR-6783-3p, hsa-let-7f-5p,
hsa-miR-4663, hsa-miR-6807-5p, hsa-miR-4418, hsa-miR-10b-5p, hsa-miR-92a-3p, hsa-miR-4485-5p, hsa-miR-6869-5p, hsa-miR-17-5p, hsa-miR-596, hsa-miR-107, hsa-miR-196a-5p, hsa-miR-4796-5p, hsa-miR-30d-5p, hsa-miR-6763-3p, hsa-miR-509-5p, hsa-miR-7160-5p, hsa-miR-93-5p, hsa-miR-4279, hsa-miR-124-3p, hsa-miR-218-5p, hsa-miR-3150a-3p, hsa-let-7i-5p, hsa-let-7e-3p, hsa-miR-6831-5p, hsa-miR-30a-3p,
hsa-miR-6732-5p, hsa-miR-29a-5p, hsa-miR-7703, hsa-miR-219b-5p, hsa-miR-6724-5p, hsa-miR-6865-3p, hsa-miR-6852-5p, hsa-miR-1343-3p, hsa-miR-181a-5p, hsa-miR-495-3p, hsa-miR-4756-3p, hsa-miR-30a-5p, hsa-miR-605-5p, hsa-miR-6856-5p, hsa-miR-423-3p, hsa-miR-136-3p, hsa-miR-4763-5p, hsa-miR-196b-5p, hsa-miR-3665, hsa-miR-3689d, hsa-miR-5688, hsa-miR-7-1-3p, hsa-miR-6888-3p, hsa-miR-7847-3p, hsa-miR-6851-3p,
hsa-let-7b-5p, hsa-miR-7853-5p, hsa-miR-132-5p, hsa-miR-484, hsa-miR-6883-5p, hsa-miR-1224-3p, hsa-miR-125a-3p, hsa-miR-30b-5p

microRNA set: protein deneddylation (GO:0000338)
